HIGD1A (Homo sapiens): relations recorded in curated interaction databases

HIGD1A interacts with AAR2 (BioGRID) [PMID 28515276]; ARMC6 (BioGRID) [PMID 26496610]; ATAD3A (IntAct) [PMID 22453275]; ATP1A3 (BioGRID) [PMID 33961781]; CAPZB (BioGRID) [PMID 35271311]; CASP4 (IntAct) [PMID 17353931]; CLPP (BioGRID) [PMID 32628020]; CLUAP1 (BioGRID) [PMID 29615496]; COMT (BioGRID) [PMID 26496610]; CUL3 (BioGRID) [PMID 35563538]; DUSP16 (BioGRID) [PMID 27432908]; DUSP19 (BioGRID) [PMID 27432908]; ECPAS (BioGRID) [PMID 26496610]; EFTUD2 (BioGRID) [PMID 28515276]; EGLN3 (BioGRID) [PMID 26972000]; ELK1 (IntAct/BioGRID) [PMID 31980649]; EPB41 (IntAct) [PMID 17353931]; ERGIC1 (BioGRID) [PMID 22939629]; ESR2 (BioGRID) [PMID 29509190]; FAM13B (IntAct/BioGRID) [PMID 32203420]; FHIP1B (IntAct) [PMID 34882091]; FIRRM (BioGRID) [PMID 33961781]; H4C1 (BioGRID) [PMID 30804502]; H4C11 (BioGRID) [PMID 30804502]; H4C12 (BioGRID) [PMID 30804502].
HIGD1A interacts with H4C13 (BioGRID) [PMID 30804502]; H4C14 (BioGRID) [PMID 30804502]; H4C15 (BioGRID) [PMID 30804502]; H4C16 (BioGRID) [PMID 30804502]; H4C2 (BioGRID) [PMID 30804502]; H4C3 (BioGRID) [PMID 30804502]; H4C4 (BioGRID) [PMID 30804502]; H4C5 (BioGRID) [PMID 30804502]; H4C6 (BioGRID) [PMID 30804502]; H4C8 (BioGRID) [PMID 30804502]; H4C9 (BioGRID) [PMID 30804502]; HDAC1 (IntAct/BioGRID) [PMID 31980649]; HERC2 (BioGRID) [PMID 29511261]; HIF1AN (BioGRID) [PMID 26972000]; INSIG2 (BioGRID) [PMID 32322062]; IPO13 (IntAct/BioGRID) [PMID 28514442, 33961781]; IRAK1 (IntAct/BioGRID) [PMID 32707033]; ITGA8 (BioGRID) [PMID 33961781]; KLF16 (IntAct/BioGRID) [PMID 35140242]; LATS2 (IntAct/BioGRID) [PMID 32707033]; LIMK2 (IntAct/BioGRID) [PMID 32707033]; LTN1 (BioGRID) [PMID 29540532]; MAD2L2 (BioGRID) [PMID 29656893]; MAPK6 (BioGRID) [PMID 26972000]; MS4A4A (IntAct/BioGRID) [PMID 30833792].
HIGD1A interacts with MYC (IntAct/BioGRID) [PMID 17314511]; NFKB1 (BioGRID) [PMID 27609421]; NR3C1 (BioGRID) [PMID 31182584]; NTRK1 (IntAct/BioGRID) [PMID 35384245]; NTRK3 (IntAct/BioGRID) [PMID 35384245]; P2RY6 (IntAct/BioGRID) [PMID 30833792]; PAK1 (IntAct/BioGRID) [PMID 31980649]; PAK5 (IntAct) [PMID 17353931]; PCDHB15 (BioGRID) [PMID 26496610]; PIH1D1 (BioGRID) [PMID 28515276]; PMAIP1 (BioGRID) [PMID 32913203]; POLR3K (BioGRID) [PMID 24981860]; PRKAR1A (IntAct/BioGRID) [PMID 31980649]; PROZ (IntAct/BioGRID) [PMID 28514442]; PSMB10 (BioGRID) [PMID 35271311]; RAC1 (IntAct/BioGRID) [PMID 31980649]; RC3H1 (BioGRID) [PMID 30209976]; RC3H2 (BioGRID) [PMID 30209976]; RIPK4 (IntAct/BioGRID) [PMID 26972000]; RNF185 (BioGRID) [PMID 32738194]; ROR1 (IntAct/BioGRID) [PMID 35384245]; SAMD1 (BioGRID) [PMID 26496610]; SDHA (BioGRID) [PMID 22939629]; SERPINB13 (IntAct/BioGRID) [PMID 28514442, 33961781]; SLC15A3 (IntAct/BioGRID) [PMID 30833792].
HIGD1A interacts with SLC16A11 (IntAct) [PMID 28666119]; SNRPB (IntAct) [PMID 17353931]; SOCS6 (BioGRID) [PMID 28883622]; STAG2 (IntAct/BioGRID) [PMID 24981860]; STK31 (IntAct/BioGRID) [PMID 24981860]; TSC22D1 (IntAct) [PMID 17353931]; TUBA1A (IntAct/BioGRID) [PMID 29568061]; TUBGCP4 (IntAct/BioGRID) [PMID 24981860]; UBE2O (BioGRID) [PMID 34921745]; UFL1 (BioGRID) [PMID 32807901]; UNC93B1 (IntAct/BioGRID) [PMID 30833792]; USP32 (IntAct) [PMID 19615732]; ZC3H18 (BioGRID) [PMID 29298432]; ZRANB1 (BioGRID) [PMID 35944360].